# DLX5 (distal-less homeobox 5)

Organism: Homo sapiens
Source: ChEA3, Enrichr query co-occurrence library
Content: the 300 genes that most often appear with the factor in gene lists submitted for enrichment analysis

Co-occurring genes (297):
DLX6, DLX2, DLX1, EGR1, AURKB, FOS, LPAR1, ISL1, TFAP2A, DLEC1, SOX11, CACNA1A, BHLHE40, IGFBP3, SOX9, COL1A1, MSX1, GATA3, ID3, NCOA3, IGFBP5, SFRP1, EGR2, FOXC1, FST,
SIX1, CCN2, ID4, NPRL3, NR2F2, CYP1B1, MAFB, LHX2, SOX2, PTGS2, TINAGL1, OSER1, MSX2, FZD9, TWIST1, HOOK2, GAD1, FGFR1, GJA1, PTP4A3, PAX6, PENK, DUSP6, TAC1, ID2,
NR2F1, PLPPR3, BMP7, COL11A1, SFRP2, CCN1, CXXC1, MEIS2, CDKN1A, PXDN, CXCL14, DKK1, THBS1, WNT5A, KLF4, PITX2, CXCL10, FBN2, FOSB, HEY1, COL2A1, FGFR3, JUN, MEIS1, LEF1,
KIT, SLC6A2, TIMP3, EN1, LOXL2, EMX2, MRTFA, DLX3, PITX1, CSTB, HAPLN1, POLR2D, COL1A2, DYNC1I1, CRYAB, EPHB3, SULF1, ZFHX4, BMP2, TGFBI, FGFR2, IGF2, FOXG1, ID1, NNAT,
TNC, CTHRC1, COL12A1, PCDHB16, DDR2, POSTN, EGR3, ATF3, CRABP2, LPL, PTN, CRABP1, VCAN, PDGFRA, LGALSL, SIX3, DUSP12, NR4A2, CDH11, BMP4, TFAP2B, DLK1, CDH2, COL3A1, ADAMTS1,
PRRX1, SEMA3C, SERPINB8, NPNT, CXCL12, MLF2, NTRK2, ONECUT2, COCH, ZIC1, EBF1, SNAI2, CXCR4, NPPC, PTPRZ1, BCL11B, RARB, GREM1, FOXD1, FRZB, LHX8, IRX3, DDIT4, MPPED2, WIF1,
MME, ZBTB16, CPA4, PEG10, GATA2, BCL11A, OTX1, SOX4, TFAP2C, HTRA1, KIF26B, MEST, EBF3, ADM, SERPINF1, ZEB2, CELSR1, EPHA4, LHFPL3, CYP26B1, SMPD3, GAS1, PCDH8, VIM, MEF2C,
PCDH17, NDNF, HOOK1, CCND2, INHBA, CDH19, SHOX2, TXNIP, SATB2, EPAS1, NPTX2, TBX2, EPHA3, NEFL, DACT1, KLF5, SLIT2, ACTA1, ALDH1A3, ZIC2, NGFR, TGFB2, SEMA6A, MYCN, NRN1,
EDNRB, POU4F1, ENPP2, EFNB2, EOMES, BAMBI, GBX2, LUM, EYA4, DCN, SP8, COL5A1, ALDH1A2, NDRG1, GPX3, DACH1, CYP26A1, JAG1, INSM1, PGF, NREP, SPARC, BCL6, TBR1, HOXD10,
CDKN2A, ARID4A, MYC, COL5A2, PTH1R, SGK1, HEY2, NOG, BTG2, PAPPA, AQP1, DPYSL2, PRDM1, IGFBP2, LYPD1, GAD2, PCDH7, DKK3, FZD2, EBF2, GDF15, CADPS2, FOXA1, FN1, IRX5,
ASCL1, LOX, PROX1, TBX15, FOXP2, DSP, LHX6, CA2, NELL2, SOX8, FOXQ1, EYA2, EFEMP1, SMIM29, MGP, FLRT2, BDNF, FHL2, LIMCH1, PPARG, CCND1, HPGD, MOXD1, GNG4, RGS4,
RSPO3, THBS2, CEMIP, PTHLH, LGALS12, ESRRG, EGFR, FOXF2, LMO7, MMP9, MECOM, MN1, FOXC2, CDH6, ANXA1, ACTA2, RASL11B, PRSS23, SORBS2, IGF1, IER3, GPNMB
